Relations of Homo sapiens GUK1 in curated interaction databases, through Pathway Commons

GUK1 interacts with ABHD11 (BioGRID) [PMID 31536960]; ACOT7 (BioGRID) [PMID 35831314]; AK2 (BioGRID) [PMID 31536960]; AK4 (BioGRID) [PMID 31536960]; ANXA1 (BioGRID) [PMID 31536960]; BAX (BioGRID) [PMID 31536960]; C2orf68 (BioGRID) [PMID 33961781]; CLIC4 (BioGRID) [PMID 31536960]; COA7 (BioGRID) [PMID 31536960]; COX5A (BioGRID) [PMID 31536960]; DPY19L2 (IntAct/BioGRID) [PMID 26186194, 28514442]; DPY19L2P4 (BioGRID) [PMID 33961781]; ESD (BioGRID) [PMID 35831314]; FAHD1 (BioGRID) [PMID 33961781]; FXN (BioGRID) [PMID 31536960]; GABARAPL2 (BioGRID) [PMID 31536960]; GLRX5 (BioGRID) [PMID 31536960]; GSTK1 (BioGRID) [PMID 31536960]; HINT1 (BioGRID) [PMID 31536960]; HNRNPD (BioGRID) [PMID 15231747]; HSD17B10 (BioGRID) [PMID 35831314]; HSPB2 (IntAct) [PMID 26465331]; IQCB1 (IntAct/BioGRID) [PMID 21565611]; ISCA2 (BioGRID) [PMID 31536960]; LACTB2 (BioGRID) [PMID 31536960].
GUK1 interacts with LAP3 (BioGRID) [PMID 31536960]; LCOR (IntAct) [PMID 35914814]; LINC02915 (BioGRID) [PMID 33961781]; LYRM2 (BioGRID) [PMID 31536960]; MCEMP1 (BioGRID) [PMID 33961781]; MOV10 (BioGRID) [PMID 22658674]; MSRB3 (BioGRID) [PMID 31536960]; MTPN (BioGRID) [PMID 31536960]; NDUFA4 (BioGRID) [PMID 27499296]; NLGN3 (IntAct/BioGRID) [PMID 25464930]; NUDT19 (BioGRID) [PMID 31536960]; NXF1 (BioGRID) [PMID 22658674]; PMPCA (BioGRID) [PMID 31536960]; PRDX5 (BioGRID) [PMID 31536960]; PRDX6 (BioGRID) [PMID 31536960]; PSAP (BioGRID) [PMID 31536960]; PUF60 (BioGRID) [PMID 31536960]; SRI (BioGRID) [PMID 31536960]; TBCA (BioGRID) [PMID 31536960]; TCOF1 (BioGRID) [PMID 31536960]; TIGAR (BioGRID) [PMID 31536960]; TMEM97 (IntAct/BioGRID) [PMID 26186194, 28514442, 33961781]; TRIM67 (BioGRID) [PMID 36215168]; TTC19 (IntAct/BioGRID) [PMID 26186194, 28514442, 33961781]; TXN (BioGRID) [PMID 31536960].
GUK1 interacts with TXN2 (BioGRID) [PMID 31536960]; TXNDC12 (BioGRID) [PMID 31536960]; UBE2Z (IntAct) [PMID 19549727]; VHL (BioGRID) [PMID 35205757].